GO term: presynaptic cytosol
Species: Drosophila melanogaster
Database: Gene Ontology annotations
Description: The region of the cytosol consisting of all cytosol that is part of the presynapse.
Identifier: GO:0099523
Parent terms: is a cytosol; part of presynapse
Aspect: cellular component
Evidence codes: IDA direct assay; IEP expression pattern; IMP mutant phenotype

Genes annotated directly (6):
- syd (sunday driver): is active in, IDA PMID:38381608
- Cbp20 (cap binding protein 20): located in, IDA PMID:35260552
- CkIIbeta (Casein kinase II beta subunit): is active in, IDA (part of neuromuscular junction) PMID:24395637; IMP (part of neuromuscular junction) PMID:24395637
- Liprin-alpha (Liprin-alpha): is active in, IDA PMID:38381608
- Cbp80 (cap binding protein 80): located in, IDA PMID:35260552
- comt (comatose): is active in, IDA (part of neuromuscular junction) PMID:25953899; IEP (part of neuromuscular junction) PMID:25953899; IMP (part of neuromuscular junction) PMID:25953899
